# fatty acid derivative metabolic process

Organism: Xenopus laevis
Source: Gene Ontology annotations
Aspect: biological process
Evidence codes: IEA electronic annotation

The chemical reactions and pathways involving fatty acid derivative.

Genes annotated directly (2):
- far1.L (fatty acyl-CoA reductase 1 L homeolog): acts upstream of or within, IEA
- far1.S (fatty acyl-CoA reductase 1 S homeolog): acts upstream of or within, IEA

Further genes annotated to more specific terms (14):
- elovl1.S (ELOVL fatty acid elongase 1 S homeolog)
- dbt.S (dihydrolipoamide branched chain transacylase E2 S homeolog)
- elovl5.L (ELOVL fatty acid elongase 5 L homeolog)
- elovl1.L (ELOVL fatty acid elongase 1 L homeolog)
- elovl7.L (ELOVL fatty acid elongase 7 L homeolog)
- nudt19.L (nudix hydrolase 19 L homeolog)
- fitm2.L (fat storage-inducing transmembrane protein 2 L homeolog)
- adhfe1.S (alcohol dehydrogenase, iron containing 1 S homeolog)
- oxct1.S (3-oxoacid CoA-transferase 1 S homeolog)
- elovl7.S (ELOVL fatty acid elongase 7 S homeolog)
- elovl4.S (ELOVL fatty acid elongase 4 S homeolog)
- elovl5.S (ELOVL fatty acid elongase 5 S homeolog)
- oxct1.L (3-oxoacid CoA-transferase 1 L homeolog)
- dbt.L (dihydrolipoamide branched chain transacylase E2 L homeolog)

Identifier: GO:1901568
Synonyms: fatty acid derivative metabolism
Parent terms: is a lipid metabolic process
Child terms with annotated genes: wax metabolic process (1); fatty-acyl-CoA metabolic process (11); fatty acid derivative catabolic process (5); fatty acid derivative biosynthetic process (8)
